# Neurologic Gait Disorders

Organism: Homo sapiens
Source: Rat Genome Database disease ontology annotations
Evidence codes: EXP inferred from experiment; IAGP association of genotype and phenotype

Gait abnormalities that are a manifestation of nervous system dysfunction. These conditions may be caused by a wide variety of disorders which affect motor control, sensory feedback, and muscle strength including: CENTRAL NERVOUS SYSTEM DISEASES; PERIPHERAL NERVOUS SYSTEM DISEASES; NEUROMUSCULAR DISEASES; or MUSCULAR DISEASES.

Genes annotated directly (48):
- ALS2 (alsin Rho guanine nucleotide exchange factor ALS2): IAGP from ClinVar PMID:25741868
- ANO3 (anoctamin 3): IAGP from ClinVar PMID:25741868
- ATM (ATM serine/threonine kinase): IAGP from ClinVar PMID:25741868
- CAPN1 (calpain 1): IAGP from ClinVar PMID:17576681; IAGP from ClinVar PMID:25741868
- CIT (citron rho-interacting serine/threonine kinase): IAGP from ClinVar PMID:25741868
- CNTNAP2 (contactin associated protein 2): IAGP from ClinVar PMID:19896112
- CSF1R (colony stimulating factor 1 receptor): IAGP from ClinVar PMID:22197934
- CYP2U1 (cytochrome P450 family 2 subfamily U member 1): IAGP from ClinVar PMID:23176821
- DARS1 (aspartyl-tRNA synthetase 1): IAGP from ClinVar; IAGP from ClinVar PMID:28492532
- DDX3X (DEAD-box helicase 3 X-linked): IAGP from ClinVar PMID:25741868
- EFTUD2 (elongation factor Tu GTP binding domain containing 2): IAGP from ClinVar PMID:26507355
- FAR1 (fatty acyl-CoA reductase 1): IAGP from ClinVar PMID:25741868
- FLVCR1 (FLVCR choline and heme transporter 1): IAGP from ClinVar PMID:25741868
- GABRB2 (gamma-aminobutyric acid type A receptor subunit beta2): IAGP from ClinVar PMID:25741868
- GJB1 (gap junction protein beta 1): IAGP from ClinVar PMID:14960772
- GJB2 (gap junction protein beta 2): IAGP from ClinVar PMID:10218527
- GRID2 (glutamate ionotropic receptor delta type subunit 2): IAGP from ClinVar PMID:25741868
- HGSNAT (heparan-alpha-glucosaminide N-acetyltransferase): IAGP from ClinVar PMID:25741868
- HTRA1 (HtrA serine peptidase 1): IAGP from ClinVar PMID:25741868
- INVS (inversin): IAGP from ClinVar PMID:12872123
- KDM6A (lysine demethylase 6A): IAGP from ClinVar PMID:25741868
- L1CAM (L1 cell adhesion molecule): EXP from CTD PMID:7920660
- L2HGDH (L-2-hydroxyglutarate dehydrogenase): IAGP from ClinVar PMID:16134148
- MED12 (mediator complex subunit 12): IAGP from ClinVar PMID:28492532
- MPZ (myelin protein zero): IAGP from ClinVar PMID:10071056
- MSL3 (MSL complex subunit 3): EXP from CTD PMID:30224647
- MSTO1 (misato mitochondrial distribution and morphology regulator 1): IAGP from ClinVar PMID:25741868
- MTOR (mechanistic target of rapamycin kinase): IAGP from ClinVar PMID:28492532
- NAXD (NAD(P)HX dehydratase): IAGP from ClinVar PMID:25741868
- NUS1 (NUS1 dehydrodolichyl diphosphate synthase subunit): IAGP from ClinVar PMID:25741868
- POLR3A (RNA polymerase III subunit A): IAGP from ClinVar PMID:16199547; IAGP from ClinVar PMID:21855841
- RLIM (ring finger protein, LIM domain interacting): IAGP from ClinVar PMID:25741868
- RTN4IP1 (reticulon 4 interacting protein 1): IAGP from ClinVar PMID:28492532
- SACS (sacsin molecular chaperone): IAGP from ClinVar PMID:18465152
- SBDS (SBDS ribosome maturation factor): IAGP from ClinVar PMID:12496757
- SCN2A (sodium voltage-gated channel alpha subunit 2): IAGP from ClinVar PMID:18414213; IAGP from ClinVar PMID:25741868
- SETX (senataxin): IAGP from ClinVar PMID:25741868
- SOD1 (superoxide dismutase 1): EXP from CTD PMID:21867702
- SOX11 (SRY-box transcription factor 11): IAGP from ClinVar PMID:25741868
- SPAST (spastin): IAGP from ClinVar PMID:20932283
- SPG11 (SPG11 vesicle trafficking associated, spatacsin): IAGP from ClinVar PMID:18079167
- SPG7 (SPG7 matrix AAA peptidase subunit, paraplegin): IAGP from ClinVar; IAGP from ClinVar PMID:16534102; IAGP from ClinVar PMID:25741868
- STEEP1 (STING1 ER exit protein 1): IAGP from ClinVar PMID:25741868
- TRIO (trio Rho guanine nucleotide exchange factor): IAGP from ClinVar PMID:25741868
- TTC19 (tetratricopeptide repeat domain 19): EXP from CTD PMID:21278747
- TUBA1A (tubulin alpha 1a): IAGP from ClinVar PMID:25741868
- TUSC3 (tumor suppressor candidate 3): IAGP from ClinVar PMID:18455129
- VAC14 (VAC14 component of PIKFYVE complex): IAGP from ClinVar PMID:25741868

Genes annotated directly: IAGP from ClinVar (9):
- SCN11A (sodium voltage-gated channel alpha subunit 11)
- GCH1 (GTP cyclohydrolase 1)
- DOCK3 (dedicator of cytokinesis 3)
- STAG1 (STAG1 cohesin complex component)
- STXBP1 (syntaxin binding protein 1)
- NRXN1 (neurexin 1)
- EBF3 (EBF transcription factor 3)
- ATRX (ATRX chromatin remodeler)
- SHANK3 (SH3 and multiple ankyrin repeat domains 3)

Further genes annotated to more specific terms (80):
ADCY5, ANKRD17, ARSA, ATP1A3, ATP8A2, ATXN7, CACNA1B, CACNA1G, CACNA1H, CHAT, CHCHD10, CHRNB1, COL4A1, CTSA, CYP27A1, DES, DHPS, EIF2B5, ELOVL4, ERCC4, EXT1, FA2H, FAM177A1, FITM2, FRMD5,
GRIN2A, HARS1, HIBCH, HUWE1, IFIH1, ITSN1, KBTBD13, KCNA3, KCNC3, KCNQ2, KCNT1, KCTD7, KIF1A, LHX2, MAST3, MBOAT7, MECR, MED13L, MFSD8, MME, MYO7A, MYT1L, NARS1, NPC1, NUBPL,
PAFAH1B1, PHACTR1, PIGG, PLA2G6, PMPCB, PNPLA6, POLG, PURA, PUS7, RAB11A, RAB3A, RFC1, RINT1, RNU4-2, ROGDI, SDHA, SLC2A1, SNAPC4, SPTBN2, STUB1, SYNE1, TANGO2, TCEAL1, TCF20, TCF4,
UCHL1, VAMP2, WDR45, WWOX, YARS1

Identifier: DOID:9006230
Synonyms: athetotic gait; Broadened Gait; Charcot's Gait; Charcot Gait; Charcot Gaits; Charcots Gait
Parent terms: is a Neurologic Manifestations
Child terms with annotated genes: neurodevelopmental disorder with white matter abnormalities and gait disturbance (1); gait apraxia (2); Gait Ataxia (87); Neurodevelopmental Disorder with Microcephaly, Impaired Language, and Gait Abnormalities (1); NEURODEVELOPMENTAL DISORDER WITH GAIT DISTURBANCE, DYSMORPHIC FACIES, AND BEHAVIORAL ABNORMALITIES, X-LINKED (1); Neurodevelopmental Disorder with Microcephaly, Impaired Language, Epilepsy, and Gait Abnormalities (1)
